# Detoxification of Reactive Oxygen Species

Organism: Rattus norvegicus
Source: Reactome, Enrichment Map gene sets
Note: members projected from human orthologs

Genes (35):
Cycs Cycsl2 Gsr Txn1 P4hb Ncf2 Gpx1 Gpx2 Sod2 Ccs Gpx7 Gpx5 Nudt2 Cyba Sod3 Txnrd1 Ncf4 Prdx2 Prdx6 Txnrd2 Cat Gpx6 Cycsl3 Prdx3 Cybb
Prdx5 Ncf1 Prdx1 Gpx3 Sod1 Gstp1 Txn2 Gpx8 Ero1a Nox4

Identifier: 10183881
